Organism: Homo sapiens
Source: Harmonizome
Gene-phenotype associations sourced from curated repositories, GWAS catalogues, animal models and the scientific literature

## Genitourinary Symptoms
Genes: NLGN3, TNXB

## Gastrointestinal Cramps
Genes: CFTR

## Severe Photosensitivity
A severe degree of photosensitivity of the skin. (Human Phenotype Ontology, HP_0007537)
Genes: CERKL, DHCR7, EPM2A, NHLRC1

## Aging
A developmental process that is a deterioration and loss of function over time. Aging includes loss of functions such as resistance to disease, homeostasis, and fertility, as well as wear and tear. Aging includes cellular senescence, but is more inclusive. May precede death (GO:0016265) and may succeed developmental maturation (GO:0021700). (Gene Ontology, GO_0007568)
Genes: LRP1B

## Long Ulna
Increased length of the ulna. (Human Phenotype Ontology, HP_0003988)
Genes: BGN

## Early Satiety
Genes: GCG, TTR

## Early Chronotype
Genes: CSNK1D, PER2, PER3

## Recurrent Shingles
Genes: UNC119

## Atrio-Oesophageal Fistula
Genes: ATP12A, ATP4A

## Neurological Pain
Genes: GLA, HIPK2

## Gastrosplenic Fistula
Genes: SMUG1

## Duodenal Fistula
Genes: BTBD8

## Prominent/Full/Wide Cheeks
Genes: ACTG1

## Gait, Rigid
Genes: L1CAM, MSL3, SOD1, TTC19

## Charcot Gait
Genes: L1CAM, MSL3, SOD1, TTC19

## Jaw Pain
Genes: CDC73, IL6, NGF, PRNP, SCN9A, SLC20A2

## Peripheral Edema
Genes: FSHR, KIF1A, ZNHIT3

## Hand-Wringing
Genes: MECP2

## Hiv Seropositivity
Genes: ALB

## Muscle Tenderness
Genes: CASP3, CCL8, CSF1R, TLR2

## Decerebrate State
Genes: ARSA, GALC, PSAP

## Oocyte Arrest
Genes: TUBB8

## Hemoperitoneum
Accumulation of blood in the peritoneal cavity owing to internal hemorrhage. (Human Phenotype Ontology, HP_0011854)
Genes: F10

## Spermatogenic Failure
Genes: DAZL

## Uterine Rupture
Genes: COL3A1, NDP, TGFBR1, TGFBR2

## Scaly Skin
skin covered with shedding scales (Mammalian Phenotype Ontology, MP_0001192)
Genes: ABCA12, APOC1, LMNA, STS

## Inertia
Genes: ATXN1, FMR1, PANK2, PRKAR1B

## Optic Ataxia
Genes: PSEN1

## Headache Recurrent
Genes: CX3CR1, VEGFA

## Axonal Polyneuropathy
Genes: IGHMBP2


Collection: DisGeNET Gene-Phenotype Associations
